Organism: Homo sapiens
Source: Harmonizome dataset GO Biological Process Annotations 2023
Set type: biological process
Association: gene-biological process associations from curated gene annotations
Measurement: association by literature curation

Genes (9):
AKR1C3, CBR1, PTGDS, PTGES2, PTGES3, PTGIS, PTGS1, PTGS2, TBXAS1

Gene set: cyclooxygenase pathway
The chemical reactions and pathways by which prostaglandins are formed from arachidonic acid, and in which prostaglandin-endoperoxide synthase (cyclooxygenase) catalyzes the committed step in the conversion of arachidonic acid to the prostaglandin-endoperoxides PGG2 and PGH2. (Gene Ontology, GO_0019371)
Link: http://amigo.geneontology.org/amigo/term/GO_0019371
